GO term: cellular bud scar
Species: Candida tropicalis MYA-3404
Database: Gene Ontology annotations
Description: Crater-like ring of chitinous scar tissue located on the surface of the mother cell. It is formed after the newly emerged daughter cell separates thereby marking the site of cytokinesis and septation. The number of bud scars that accumulate on the surface of a cell is a useful determinant of replicative age.
Identifier: GO:0005621
Parent terms: is a cellular anatomical structure; part of fungal-type cell wall
Aspect: cellular component
Evidence codes: IEA electronic annotation

Genes annotated directly (1):
- PHR1 (Phr1p): located in, IEA
